# breast adenocarcinoma

Organism: Rattus norvegicus
Source: Alliance of Genome Resources disease annotations
Evidence codes: IAGP association of genotype and phenotype; IEA electronic annotation; IEP expression pattern

A breast carcinoma that originates in the milk ducts and/or lobules (glandular tissue) of the breast.

Associated genes (10):
- Fgfr3 (fibroblast growth factor receptor 3): implicated via orthology, IEA based on FGFR3 (Hsa)
- Brca1 (BRCA1, DNA repair associated): implicated via orthology, IEA based on BRCA1 (Hsa)
- Muc1 (mucin 1, cell surface associated): marker via orthology, IEA based on MUC1 (Hsa)
- Tnf (tumor necrosis factor): implicated via orthology, IEA based on TNF (Hsa)
- Ksr1 (kinase suppressor of ras 1): implicated via orthology, IEA based on KSR1 (Hsa)
- H19 (H19 imprinted maternally expressed transcript): marker via orthology, IEA based on H19 (Hsa)
- Ccne1 (cyclin E1): implicated via orthology, IEA based on CCNE1 (Hsa)
- Mxi1 (MAX interactor 1, dimerization protein): implicated, IAGP PMID:10849326
- Cat (catalase): marker via orthology, IEA based on CAT (Hsa)
- Cyp1b1 (cytochrome P450, family 1, subfamily b, polypeptide 1): marker, IEP PMID:11097088

Further genes annotated to more specific terms (1):
Erbb2

Identifier: DOID:3458
Synonyms: adenocarcinoma of breast; adenocarcinoma of the breast; mammary adenocarcinoma
Parent terms: is a adenocarcinoma; is a breast carcinoma
Child terms with annotated genes: mammary Paget's disease (1)
